Organism: Mus musculus
Source: MSigDB 2026.2.Mm, GO biological process

Members (16):
Htr6, Gnao1, Gpm6b, Syt4, Syt1, Ppp1r9a, Ggcx, Nos1, Slc18a1, Nf1, Snca, Pnkd, Asic1, Slc18a2, Slc30a1, Prkn

Gene list: GOBP_NEGATIVE_REGULATION_OF_NEUROTRANSMITTER_TRANSPORT
negative regulation of neurotransmitter transport
Exact source: GO:0051589
